Organism: Homo sapiens
Source: TFLink, small- and large-scale evidence

Targets (2):
- MMP13 (matrix metallopeptidase 13)
- MMP1 (matrix metallopeptidase 1)

Transcription factor: CITED2 (Cbp/p300 interacting transactivator with ED-rich tail 2)
